Organism: Homo sapiens
Source: Human Phenotype Ontology gene annotations

Genes with this phenotype in their diseases (119):
- VCL (vinculin): Familial isolated dilated cardiomyopathy (ORPHA:154, occasional)
- MT-TH (mitochondrially encoded tRNA histidine): MERRF (ORPHA:551, very frequent)
- LMOD2 (leiomodin 2): Familial isolated dilated cardiomyopathy (ORPHA:154, occasional)
- DSP (desmoplakin): Familial isolated dilated cardiomyopathy (ORPHA:154, occasional)
- RRM2B (ribonucleotide reductase regulatory TP53 inducible subunit M2B): Kearns-Sayre syndrome (ORPHA:480, frequent)
- NEXN (nexilin F-actin binding protein): Familial isolated dilated cardiomyopathy (ORPHA:154, occasional)
- HSPG2 (heparan sulfate proteoglycan 2): Schwartz-Jampel syndrome (ORPHA:800, very frequent)
- MT-TK (mitochondrially encoded tRNA lysine): MERRF (ORPHA:551, very frequent); Mitochondrial DNA-related cardiomyopathy and hearing loss (ORPHA:1349, frequent)
- MT-ND5 (mitochondrially encoded NADH dehydrogenase 5): MERRF (ORPHA:551, very frequent)
- OAT (ornithine aminotransferase): ornithine aminotransferase deficiency (OMIM:258870)
- MYBPC3 (myosin binding protein C3): Familial isolated dilated cardiomyopathy (ORPHA:154, occasional)
- LMNA (lamin A/C): Familial isolated dilated cardiomyopathy (ORPHA:154, occasional); Congenital muscular dystrophy due to LMNA mutation (ORPHA:157973, frequent)
- SCN5A (sodium voltage-gated channel alpha subunit 5): Familial isolated dilated cardiomyopathy (ORPHA:154, occasional)
- SMAD4 (SMAD family member 4): Myhre syndrome (ORPHA:2588, frequent)
- NRAP (nebulin related anchoring protein): Familial isolated dilated cardiomyopathy (ORPHA:154, occasional)
- ANKRD1 (ankyrin repeat domain 1): Familial isolated dilated cardiomyopathy (ORPHA:154, occasional)
- HAND2 (heart and neural crest derivatives expressed 2): Familial isolated dilated cardiomyopathy (ORPHA:154, occasional)
- GMPPB (GDP-mannose pyrophosphorylase B): Muscle-eye-brain disease (ORPHA:588, very frequent)
- CRYAB (crystallin alpha B): Familial isolated dilated cardiomyopathy (ORPHA:154, occasional)
- YARS2 (tyrosyl-tRNA synthetase 2): Mitochondrial myopathy and sideroblastic anemia (ORPHA:2598, very frequent)
- MT-ATP8 (mitochondrially encoded ATP synthase 8): Kearns-Sayre syndrome (ORPHA:480, frequent)
- SCN4A (sodium voltage-gated channel alpha subunit 4): Myotonia permanens (ORPHA:99735, frequent); Acetazolamide-responsive myotonia (ORPHA:99736, frequent); Hyperkalemic periodic paralysis (ORPHA:682, very frequent); 1 more
- VEZF1 (vascular endothelial zinc finger 1): Familial isolated dilated cardiomyopathy (ORPHA:154, occasional)
- CEP126 (centrosomal protein 126): Monomelic amyotrophy (ORPHA:65684, very frequent)
- PRDM16 (PR/SET domain 16): Familial isolated dilated cardiomyopathy (ORPHA:154, occasional)
- ELP1 (elongator acetyltransferase complex subunit 1): Familial dysautonomia (ORPHA:1764, very frequent)
- GET3 (guided entry of tail-anchored proteins factor 3, ATPase): Familial isolated dilated cardiomyopathy (ORPHA:154, occasional)
- MT-TP (mitochondrially encoded tRNA proline): MERRF (ORPHA:551, very frequent)
- SLC33A1 (solute carrier family 33 member 1): Autosomal dominant spastic paraplegia type 42 (ORPHA:171863)
- RBM20 (RNA binding motif protein 20): Familial isolated dilated cardiomyopathy (ORPHA:154, occasional)
- SEPTIN9 (septin 9): Neuralgic amyotrophy (ORPHA:2901, very frequent)
- SMN1 (survival of motor neuron 1, telomeric): spinal muscular atrophy, type II (OMIM:253550)
- PSEN2 (presenilin 2): Familial isolated dilated cardiomyopathy (ORPHA:154, occasional)
- TNNT2 (troponin T2, cardiac type): Familial isolated dilated cardiomyopathy (ORPHA:154, occasional)
- TMPO (thymopoietin): Familial isolated dilated cardiomyopathy (ORPHA:154, occasional)
- LARGE1 (LARGE xylosyl- and glucuronyltransferase 1): Muscle-eye-brain disease (ORPHA:588, very frequent)
- MT-TF (mitochondrially encoded tRNA phenylalanine): MERRF (ORPHA:551, very frequent)
- NOTCH2NLC (notch 2 N-terminal like C): Neuronal intranuclear inclusion disease (ORPHA:2289, very frequent)
- TCAP (titin-cap): Familial isolated dilated cardiomyopathy (ORPHA:154, occasional)
- PLN (phospholamban): Familial isolated dilated cardiomyopathy (ORPHA:154, occasional)
- CAP2 (cyclase associated actin cytoskeleton regulatory protein 2): Familial isolated dilated cardiomyopathy (ORPHA:154, occasional)
- LAMA4 (laminin subunit alpha 4): Familial isolated dilated cardiomyopathy (ORPHA:154, occasional)
- DES (desmin): Familial isolated dilated cardiomyopathy (ORPHA:154, occasional)
- TAFAZZIN (tafazzin, phospholipid-lysophospholipid transacylase): Familial isolated dilated cardiomyopathy (ORPHA:154, occasional)
- ACTC1 (actin alpha cardiac muscle 1): Familial isolated dilated cardiomyopathy (ORPHA:154, occasional)
- CPLANE1 (ciliogenesis and planar polarity effector complex subunit 1): Monomelic amyotrophy (ORPHA:65684, very frequent)
- CASR (calcium sensing receptor): Autosomal dominant hypocalcemia (ORPHA:428, very frequent)
- MYH6 (myosin heavy chain 6): Familial isolated dilated cardiomyopathy (ORPHA:154, occasional)
- FKTN (fukutin): Congenital muscular dystrophy, Fukuyama type (ORPHA:272, very frequent); Familial isolated dilated cardiomyopathy (ORPHA:154, occasional); Muscle-eye-brain disease (ORPHA:588, very frequent)
- KPNA3 (karyopherin subunit alpha 3): Autosomal dominant spastic paraplegia type 37 (ORPHA:171612)
- GDAP1 (ganglioside induced differentiation associated protein 1): Charcot-Marie-Tooth disease type 4A (ORPHA:99948, very frequent)
- KCNE3 (potassium voltage-gated channel subfamily E regulatory subunit 3): Hypokalemic periodic paralysis (ORPHA:681, very frequent)
- ADCY6 (adenylate cyclase 6): Hypomyelination neuropathy-arthrogryposis syndrome (ORPHA:2680, very frequent)
- ANO10 (anoctamin 10): Adult-onset autosomal recessive cerebellar ataxia (ORPHA:284289, frequent)
- WASHC5 (WASH complex subunit 5): Autosomal dominant spastic paraplegia type 8 (ORPHA:100989)
- ACTN2 (actinin alpha 2): Familial isolated dilated cardiomyopathy (ORPHA:154, occasional)
- BAG3 (BAG cochaperone 3): Familial isolated dilated cardiomyopathy (ORPHA:154, occasional)
- CRPPA (CDP-L-ribitol pyrophosphorylase A): Muscle-eye-brain disease (ORPHA:588, very frequent)
- ABCC9 (ATP binding cassette subfamily C member 9): Familial isolated dilated cardiomyopathy (ORPHA:154, occasional)
- TNNI3 (troponin I3, cardiac type): Familial isolated dilated cardiomyopathy (ORPHA:154, occasional)
- MATR3 (matrin 3): Vocal cord and pharyngeal distal myopathy (ORPHA:600, frequent)
- FHL2 (four and a half LIM domains 2): Familial isolated dilated cardiomyopathy (ORPHA:154, occasional)
- TXNRD2 (thioredoxin reductase 2): Familial isolated dilated cardiomyopathy (ORPHA:154, occasional)
- MT-RNR1 (mitochondrially encoded 12S RNA): MERRF (ORPHA:551, very frequent)
- CPT1C (carnitine palmitoyltransferase 1C): Autosomal dominant spastic paraplegia type 73 (ORPHA:444099, frequent)
- MYPN (myopalladin): Familial isolated dilated cardiomyopathy (ORPHA:154, occasional)
- LAMA2 (laminin subunit alpha 2): Laminin subunit alpha 2-related congenital muscular dystrophy (ORPHA:258, frequent)
- DMD (dystrophin): Familial isolated dilated cardiomyopathy (ORPHA:154, occasional)
- PPCS (phosphopantothenoylcysteine synthetase): Familial isolated dilated cardiomyopathy (ORPHA:154, occasional)
- COQ8A (coenzyme Q8A): Autosomal recessive ataxia due to ubiquinone deficiency (ORPHA:139485, occasional)
- FLNC (filamin C): Familial isolated dilated cardiomyopathy (ORPHA:154, occasional)
- GBE1 (1,4-alpha-glucan branching enzyme 1): Adult polyglucosan body disease (ORPHA:206583, occasional)
- TTN (titin): Familial isolated dilated cardiomyopathy (ORPHA:154, occasional)
- TMTC3 (transmembrane O-mannosyltransferase targeting cadherins 3): Cobblestone lissencephaly without muscular or ocular involvement (ORPHA:352682)
- MT-TN (mitochondrially encoded tRNA asparagine): Mitochondrial DNA-related progressive external ophthalmoplegia (ORPHA:663, frequent)
- JPH2 (junctophilin 2): Familial isolated dilated cardiomyopathy (ORPHA:154, occasional)
- CLCN1 (chloride voltage-gated channel 1): Thomsen and Becker disease (ORPHA:614, very frequent)
- MT-TQ (mitochondrially encoded tRNA glutamine): MERRF (ORPHA:551, very frequent)
- UBAP1 (ubiquitin associated protein 1): Autosomal dominant spastic paraplegia type 12 (ORPHA:100993)
- CAV3 (caveolin 3): rippling muscle disease 2 (OMIM:606072)
- CNTNAP1 (contactin associated protein 1): Hypomyelination neuropathy-arthrogryposis syndrome (ORPHA:2680, very frequent)
- B3GALNT2 (beta-1,3-N-acetylgalactosaminyltransferase 2): Muscle-eye-brain disease (ORPHA:588, very frequent)
- POMT2 (protein O-mannosyltransferase 2): Muscle-eye-brain disease (ORPHA:588, very frequent)
- DSG2 (desmoglein 2): Familial isolated dilated cardiomyopathy (ORPHA:154, occasional)
- RPL3L (ribosomal protein L3 like): Familial isolated dilated cardiomyopathy (ORPHA:154, occasional)
- LDB3 (LIM domain binding 3): Familial isolated dilated cardiomyopathy (ORPHA:154, occasional)
- GATAD1 (GATA zinc finger domain containing 1): Familial isolated dilated cardiomyopathy (ORPHA:154, occasional)
- PGAM2 (phosphoglycerate mutase 2): Glycogen storage disease due to phosphoglycerate mutase deficiency (ORPHA:97234)
- PUS1 (pseudouridine synthase 1): Mitochondrial myopathy and sideroblastic anemia (ORPHA:2598, very frequent)
- ZFR (zinc finger RNA binding protein): Autosomal recessive spastic paraplegia type 71 (ORPHA:401840)
- MT-TL1 (mitochondrially encoded tRNA leucine 1 (UUA/G)): MERRF (ORPHA:551, very frequent); Mitochondrial DNA-related progressive external ophthalmoplegia (ORPHA:663, frequent); Kearns-Sayre syndrome (ORPHA:480, frequent)
- PSEN1 (presenilin 1): Familial isolated dilated cardiomyopathy (ORPHA:154, occasional)
- SGCD (sarcoglycan delta): Familial isolated dilated cardiomyopathy (ORPHA:154, occasional)
- MT-TS2 (mitochondrially encoded tRNA serine 2 (AGU/C)): MERRF (ORPHA:551, very frequent)
- SDHA (succinate dehydrogenase complex flavoprotein subunit A): Familial isolated dilated cardiomyopathy (ORPHA:154, occasional)
- POMGNT1 (protein O-linked mannose N-acetylglucosaminyltransferase 1 (beta 1,2-)): Muscle-eye-brain disease (ORPHA:588, very frequent)
- ATXN3 (ataxin 3): Machado-Joseph disease type 3 (ORPHA:276244, frequent)
- LGI4 (leucine rich repeat LGI family member 4): Hypomyelination neuropathy-arthrogryposis syndrome (ORPHA:2680, very frequent)
- CACNA1S (calcium voltage-gated channel subunit alpha1 S): Thyrotoxic periodic paralysis (ORPHA:79102, very frequent); Hypokalemic periodic paralysis (ORPHA:681, very frequent)
- KCNA1 (potassium voltage-gated channel subfamily A member 1): Hereditary continuous muscle fiber activity (ORPHA:972, very frequent)
- MT-TL2 (mitochondrially encoded tRNA leucine 2 (CUN)): Mitochondrial DNA-related progressive external ophthalmoplegia (ORPHA:663, frequent)
- GNA11 (G protein subunit alpha 11): Autosomal dominant hypocalcemia (ORPHA:428, very frequent)
- RAF1 (Raf-1 proto-oncogene, serine/threonine kinase): Familial isolated dilated cardiomyopathy (ORPHA:154, occasional)
- MAFB (MAF bZIP transcription factor B): Multicentric carpo-tarsal osteolysis with or without nephropathy (ORPHA:2774, very frequent)
- POMT1 (protein O-mannosyltransferase 1): Muscle-eye-brain disease (ORPHA:588, very frequent)
- TNNC1 (troponin C1, slow skeletal and cardiac type): Familial isolated dilated cardiomyopathy (ORPHA:154, occasional)
- BAG5 (BAG cochaperone 5): Familial isolated dilated cardiomyopathy (ORPHA:154, occasional)
- CSRP3 (cysteine and glycine rich protein 3): Familial isolated dilated cardiomyopathy (ORPHA:154, occasional)
- TPM1 (tropomyosin 1): Familial isolated dilated cardiomyopathy (ORPHA:154, occasional)
- KCNJ18 (potassium inwardly rectifying channel subfamily J member 18): Thyrotoxic periodic paralysis (ORPHA:79102, very frequent)
- TAF1A (TATA-box binding protein associated factor, RNA polymerase I subunit A): Familial isolated dilated cardiomyopathy (ORPHA:154, occasional)
- RTN2 (reticulon 2): Autosomal dominant spastic paraplegia type 12 (ORPHA:100993)
- DOLK (dolichol kinase): Familial isolated dilated cardiomyopathy (ORPHA:154, occasional)
- FKRP (fukutin related protein): Muscle-eye-brain disease (ORPHA:588, very frequent)
- GABRA3 (gamma-aminobutyric acid type A receptor subunit alpha3): Thyrotoxic periodic paralysis (ORPHA:79102, very frequent)
- LAMB1 (laminin subunit beta 1): Cobblestone lissencephaly without muscular or ocular involvement (ORPHA:352682)
- TRIM32 (tripartite motif containing 32): TRIM32-related limb-girdle muscular dystrophy R8 (ORPHA:1878, very frequent)
- MYH7 (myosin heavy chain 7): Familial isolated dilated cardiomyopathy (ORPHA:154, occasional)
- MT-TS1 (mitochondrially encoded tRNA serine 1 (UCN)): MERRF (ORPHA:551, very frequent); Mitochondrial DNA-related progressive external ophthalmoplegia (ORPHA:663, frequent)

Genes in whose patients this phenotype was looked for and not seen (2):
- LGI1 (leucine rich glioma inactivated 1): developmental and epileptic encephalopathy 121 (OMIM:621475, 0/1)
- SLC16A1 (solute carrier family 16 member 1): metabolic myopathy due to lactate transporter defect (OMIM:245340, 0/5)

Further genes annotated to more specific terms (180):
MFN2, CHRNA1, ASAH1, IGHMBP2, ARSA, DNM2, DMXL2, HSPB1, DISP1, MTMR14, DNAJB4, TBCK, TWNK, JPH1, LAMB2, CASQ1, ANO5, MYH14, GYG1, FOXH1, COL6A2, ALS2, SGCA, ATL3, TIA1,
COLQ, MYF6, TPM2, VPS13A, NR4A2, FHL1, CHRNB1, CRIPTO, UNC13A, SPTLC2, PSAP, OPA1, ZIC2, PTCH1, SIX3, NOP56, DPAGT1, TNNT1, HNRNPA2B1, DUX4L1, SQSTM1, SCO2, CHAT, WSB2, TGIF1,
SPG7, CHCHD10, TRIM63, DNMT3B, PHKA1, TBCE, SETX, PLEC, TANGO2, LAMP2, SYNE1, SCYL2, TRIP4, DLL1, SHH, TNPO3, PLA2G6, LRP4, TMEM43, COL6A1, ALG14, PLEKHG5, DCAF8, SLC25A1, OPTN,
COL25A1, ERGIC1, MUSK, HINT1, PMP22, NEFH, SLC12A6, DST, ACTA1, PDK3, ORAI1, SMN2, TUBA4A, ATP13A2, MSTO1, RYR1, PRPS1, MYL1, DYSF, TK2, RAPSN, SPEG, GAS1, SYT2, DUX4,
MYBPC1, GLI2, IBA57, PNPT1, CDON, KBTBD13, SLC5A7, CYP27A1, FBXO38, TFG, MEGF10, TPP1, MYOT, KLHL9, MPV17, PHKG1, DYNC1H1, COL6A3, KLHL41, TPM3, RILPL1, GFPT1, VAPB, VAMP1, LRP12,
EMD, FXR1, SMCHD1, ATL1, POLG, SAR1B, POLG2, ALDOA, GBF1, SPG11, NDC1, GJB1, SUFU, ANXA11, ATP7A, COL12A1, HSPB8, SLC25A4, HNRNPA1, HSPB3, ALG2, DHX16, AGRN, FRG1, SH3TC2,
VRK1, CACNA1D, CHRNE, COL13A1, FGFR1, NEB, ADSS1, GNE, UNC45B, ACAD9, TEFM, STIM1, SVIL, CHRND, VCP, ELFN1, FGF8, JAG2, UBA1, NODAL, SPTLC1, SGCG, PLOD1, BIN1, SYNE2,
GIPC1, NEFL, VWA1, SNUPN, ABHD5

Phenotype: EMG abnormality
Abnormal results of investigations using electromyography (EMG).
Identifier: HP:0003457
Synonyms: Abnormal electromyography finding; Abnormal EMG; Electromyogram abnormal; EMG abnormalities
Parent terms: is a Abnormal muscle physiology
Child terms with annotated genes: EMG: neuropathic changes (57); EMG: myopathic abnormalities (119); EMG: axonal abnormality (16); EMG: myotonic runs (3); Single fiber EMG abnormality (8); EMG: myotonic discharges (9); EMG: impaired neuromuscular transmission (30); EMG: slow motor conduction (5); EMG: myokymic discharges (2)
